regulation of signaling
Sus scrofa, Gene Ontology annotations

Any process that modulates the frequency, rate or extent of a signaling process.

Identifier: GO:0023051
Parent terms: is a regulation of biological process
Regulates: regulates signaling
Child terms with annotated genes: regulation of receptor recycling (13); regulation of signal transduction (1901); positive regulation of signaling (1052); negative regulation of signaling (842); regulation of hormone secretion (118); regulation of Wnt protein secretion (3); regulation of trans-synaptic signaling (269)
Aspect: biological process
Further genes annotated only to more specific terms: 2180
Evidence codes: IBA biological aspect of ancestor; IEA electronic annotation

Genes annotated directly (1):
- GNRH1 (gonadotropin releasing hormone 1): involved in, IBA

Genes annotated directly: involved in, IEA (14):
CBL CBLB CBLC GSG1L HIP1 ITSN1 LIF LMO7 NEDD4 NEURL1 NRG1 OSM PLK3 RPTOR
